Organism: Homo sapiens
Source: miEAA, NPInter mature

microRNAs (12):
- hsa-miR-335-3p
- hsa-miR-103a-2-5p
- hsa-miR-195-3p
- hsa-miR-503-3p
- hsa-miR-6835-3p
- hsa-miR-16-1-3p
- hsa-miR-374a-3p
- hsa-miR-15b-5p
- hsa-miR-374b-3p
- hsa-miR-377-3p
- hsa-miR-424-5p
- hsa-miR-497-3p

microRNA set: NONHSAG036629
